Organism: Homo sapiens
Source: ChEA3 tissue library, other lower GI
Content: genes co-expressed with the factor in samples of this tissue

Co-expressed genes (300):
KRT8P22, CTD-2161E19.1, RP11-289I10.2, AC078899.1, RPS15AP5, SRGAP2D, TERB1, RP11-168J18.6, AC007041.2, RP11-51L5.2, RPS2P32, GAPDHP23, RP11-748H22.1, RPL5P13, GS1-594A7.5, SKA2P1, CERS1, ENO1P3, AC026248.1, UBE2NL, AVP, RPL21P4, TTC9B, ONECUT3, RP11-462L8.2,
ALG1L11P, GOLGA6L1, RP11-333A23.2, RPL3P11, KB-1582A10.1, LDHC, RP11-175E9.2, RP11-374M1.10, ARMC7, SS18L2P1, RP11-312J18.3, FAM231C, CHCHD2P9, FAM231A, CTB-147C22.3, RP5-947P14.2, RP11-548K12.12, RPS12P5, CYP2AB1P, KRT8P13, RP11-108M12.2, RP11-214N15.5, RPS27AP1, CNN2P4, OR1B1,
MUC21, BPIFB2, RP11-473O4.1, HES5, AC098824.6, RP11-162A23.5, RP11-289K10.1, EEF1A1P17, DPPA2, AC009948.7, RP11-346C16.4, HSP90AB6P, NRADDP, UCP1, RPL18AP7, ZMYND12, RP11-204C16.4, ANGPTL8, RP11-152C15.1, TYW2, KB-1027C11.4, AC022210.2, RPL31P12, RP11-694O4.1, ASIC4,
TBC1D3JP, RP11-529H22.1, RP11-20I20.1, ARSK, PLK5, BNIP3P42, RPSAP47, AC009362.2, TEX29, AL137860.1, UFSP1, C18orf63, ICAM4, KRT8P44, VWA5B1, YWHAZP2, RPL5P22, TNNI3K, RPL7P11, SLC16A11, CTA-215D11.4, LRRC52, CROCCP4, RP11-104H15.12, KRTAP5-10,
RP1-191J18.65, CTAG1B, RCC2P3, KRT82, ALG1L5P, BTBD10P1, RP11-1H8.4, ABCB10P3, NLRP4, FEN1P1, CTAG1A, RP11-536P16.5, YBX1P7, NOC4L, AC116050.1, VN2R19P, PRKAG3, PCMTD1P1, AC108479.2, PIP5KL1, RPS11P7, RP11-668G10.2, MARK2P9, SPMIP2, ODCP,
DNAJC5G, AF013593.1, GPS2P1, RP11-193H5.2, SYT5, AC007163.1, OR6K1P, CTD-2550O8.5, RP11-309P22.1, RP11-153I24.5, RP3-375P9.2, RP11-1012A1.4, AC004938.5, RP11-129B9.1, AL121578.7, ADSS1, RP11-51O6.1, GPRC5D, POP1, RP11-395P16.1, RP11-533F5.2, RPSAP45, RP11-807H22.5, RPL8P2, HSP90AB4P,
PSMD4P1, MAGEB10, SNX31, TGM5, HTR3C, VN1R12P, PCDHA7, RPL7AP10, RPL7P17, RP11-617J18.1, GABRR1, HSP90AB3P, RPSAP11, C2CD4D, CLEC3A, MTND1P8, PMCHL2, RP11-290L7.3, AC012513.4, NIBAN3, RP11-535M15.2, AC010150.1, HIGD1C, TPTE2P1, NUTM1,
RP11-383G10.3, TEX14BP, RPS26P28, RP11-791G16.4, RP11-154D6.2, IL23R, RBMX2P5, AC012493.1, RPL4P5, PLA2G4D, RP11-157D18.2, AC104306.1, DPPA4, P2RX3, TRBV23-1, RP11-52B19.10, PTGIR, MYL6P5, RP13-824C8.2, CTBP2P4, RP11-810P12.1, KB-1205A7.1, PANO1, CTB-159G17.4, RAD51L3-RFFL,
LRFN3, RPL34P18, RP11-137J7.3, SHROOM4, SHLD1, POMC, SPATA12, ANP32BP1, FANCD2P2, RP11-288C17.1, RP11-389O22.4, MTND2P8, RP11-354K4.1, AC024592.12, PCDHA6, ARL2-SNX15, RPL29P14, C10orf67, VSIG1, AMD1P1, OR7E148P, GRP, RP11-407P15.1, RP11-301M17.1, PCNPP1,
MTATP8P2, TMEM239, KIAA2012, HNRNPLP2, RP11-1099M24.7, CTC-559E9.12, SPATA32, CDPF1, SPATA24, TRIM58, FIBCD1, RP11-320P11.1, CTB-96E2.2, AC145141.1, BORCS6, HOXA2, RP11-697E2.7, POM121L14P, RP11-831F12.3, EIF4A1P4, SOCS5P5, HMGN2P11, MTND1P10, AC005363.9, PPP1R3F,
IRAK1BP1, RP11-339B9.1, AC087650.1, RP11-616K22.1, DUS2, TBXA2R, OTOA, PCDHB9, AMHR2, HSPA8P8, TIMP4, FTH1P10, RP11-177A2.5, ASB18, SLC26A11, RASA4DP, ASPHD2, ST3GAL4, POLR3B, RWDD4P2, RP11-134K1.2, RP11-106M7.4, RP3-468K18.7, RBM20, RPL19P18,
RP11-215P8.1, KRT8P3, TULP2, APOBEC3G, BSND, RFT1, RP3-407E4.4, HSD11B1L, AC243945.1, AC073072.7, CDH23, PIP4P1, ACER1, CACNB1, TPM3P9, RP4-814D15.2, PLEKHA8P1, POM121L8P, GAPDHP64, TYR, RPL10P15, AC004985.12, RP11-507M3.1, COX4I2, RAPSN

Transcription factor: RFX4 (regulatory factor X4)
